Malondialdehyde (MDA)
Therapeutic Target Database, clinical trial target



Drugs by highest clinical status
Phase 3: Reproxalap (inhibitor)
